GO term: retinoic acid catabolic process
Species: Danio rerio
Database: Gene Ontology annotations
Description: The chemical reactions and pathways resulting in the breakdown of retinoic acid, one of the three components that makes up vitamin A.
Identifier: GO:0034653
Synonyms: retinoic acid breakdown; retinoic acid catabolism; retinoic acid degradation; vitamin A1 acid catabolic process
Parent terms: is a diterpenoid catabolic process; is a fat-soluble vitamin catabolic process; is a retinoic acid metabolic process; is a monocarboxylic acid catabolic process
Aspect: biological process
Evidence codes: IBA biological aspect of ancestor; IEA electronic annotation; IMP mutant phenotype

Genes annotated directly (2):
- cyp26a1 (cytochrome P450 family 26 subfamily A member 1): acts upstream of or within, IMP PMID:19416885 | involved in, IBA; IEA
- cyp26b1 (cytochrome P450 family 26 subfamily B member 1): acts upstream of or within, IMP PMID:18927155; IMP PMID:18927157 | involved in, IBA
